Phenotype: meiotic spindle
Species: Drosophila melanogaster
Database: FlyBase phenotype annotations (phenotypic class, or the anatomical structure affected)

Genes whose perturbation gives this phenotype (15):
- ana3 (anastral spindle 3): ana3<SH0558> PMID:19948479
- capu (cappuccino): capu<EY12344> PMID:38206959
- gammaTub37C (gamma-Tubulin at 37C): γTub37C<P162L> PMID:21852952
- Gorab (Golgin, RAB6 interacting): Gorab<WT.Ubq.C-GFP> (spermatogenesis) PMID:29892014
- Incenp (Inner centromere protein): Incenp<18.197> (female) PMID:33836043
- Klp10A (Kinesin-like protein at 10A): Klp10A<24> (female, germline clone) PMID:22865737; Klp10A<NT.GFP(S65T)> PMID:18250200
- Klp54D (Kinesin-like protein at 54D): Klp54D<3> (oogenesis) PMID:27932541
- Marf1 (Meiosis regulator and mRNA stability factor 1): Marf1<KO321> (female) PMID:32243476
- mars (mars): mars<1> PMID:22100918
- Myt1 (Myt1): Myt1<1> (adult stage, male) PMID:27170181
- pelo (pelota): pelo<1> (spermatogenesis) PMID:7588080
- Rae1 (Rae1): Rae1<Z5584> PMID:23788425
- ssp2 (short spindle 2): ssp2<ΔB> PMID:26668329; ssp2<Δ19> PMID:26668329
- ssp3 (short spindle 3): ssp3<M1> (spermatogenesis) PMID:32527956; ssp3<M3> (spermatogenesis) PMID:32527956
- wac (wee Augmin): wac<Δ12> PMID:23785300
